Organism: Rattus norvegicus
Source: Rat Genome Database disease ontology annotations
Evidence codes: ISO sequence orthology

Genes annotated directly (1):
- Erlin1 (ER lipid raft associated 1): ISO from OMIM; ISO from ClinVar PMID:16199547

Disease: hereditary spastic paraplegia 62
A hereditary spastic paraplegia that has material basis in mutation in the ERLIN1 gene on chromosome 10q24.
Identifier: DOID:0110813
Synonyms: autosomal recessive spastic paraplegia 62; autosomal recessive spastic paraplegia type 62; spastic paraplegia-62; SPG62
Parent terms: is a autosomal recessive disease; is a hereditary spastic paraplegia
